# neurodevelopmental disorder with spasticity, thin corpus callosum, and decreased brain white matter

Organism: Homo sapiens
Source: Alliance of Genome Resources disease annotations
Evidence codes: IAGP association of genotype and phenotype

An autosomal recessive intellectual developmental disorder characterized by mild to moderate global developmental delay, mildly to moderately impaired intellectual development, and progressive spasticity of the lower limbs with hyperreflexia that has material basis in homozygous or compound heterozygous mutations in the RPS6KC1 gene on chromosome 1q32.

Associated genes (1):
- RPS6KC1 (ribosomal protein S6 kinase C1): implicated, IAGP

Identifier: DOID:0070697
Synonyms: NEDSCW
Parent terms: is a autosomal recessive intellectual developmental disorder
